PMC8931935-JCB 202104022 DataS2.xlsx-Venn Down-Unchanged correlation-Common To Our Bioset And DMD But Not In Others
Homo sapiens, Enrichr library Rummagene signatures

Study: PMC8931935
Set type: gene sets mined from supplementary tables of open-access papers
Resource: https://rummagene.com/

Labelled down (186):
SCG3, CRKL, LMAN2, CPNE2, PHLDA3, ERGIC1, BEX2, TSPAN5, HSPB1, SCML4, TGFB1I1, ARPC4, GOLPH3, NAA11, USP31, CAND2, SLC30A2, TPCN1, PDE6D, ODC1, SF3A2, PFKFB2, IRF2BP2, ADRB3, SLC35F5,
PLOD3, G2E3, EIF4EBP2, PPDPF, PKD2L2, DAG1, NRIP1, SLC39A1, RIPOR2, PNRC1, DNA2, MCOLN1, NR4A2, OTUD1, ITGA4, NPR1, TMEM185B, SLC38A2, TMEM64, DUSP16, ENPP4, MIDN, LAMC2, COX6A1, SNX3,
TEX264, HSP90AB1, SYNPO2, POFUT2, STAU2, SYPL1, FDPS, SRPK3, SYNGR2, NPTX2, ECT2L, FKRP, CAST, PLP2, HSPA1A, FOS, POC1B-GALNT4, KLF2, ALDH1B1, AKT1, NFATC2, PELP1, RPS6KA2, KCNE5, GSE1,
RTN2, DNAJA1, SUPT3H, STEAP3, TXNL4A, KLF3, JUN, TBC1D22B, NIN, CAMK2B, BRD4, BEX1, P4HA1, TOB1, NUP42, IVNS1ABP, HSP90AA1, FAM53B, POFUT1, DGCR2, TMEM109, HSP90AB3P, PCNX1, SORBS2, POM121,
SLC9A2, HSP90AA4P, ASB5, FAM20B, ZNRD2, CASP12, SAA1, PON3, PDE7A, AKIRIN1, DDA1, CD82, RAPGEF1, B3GALNT2, CTNNA3, POM121C, NEDD4L, HSPA5, RHBDF2, RHOQ, MYPN, POM121B, PCIF1, RPS6KA6, ESRP2,
KIF3C, RNF144B, XPR1, HSPH1, IAPP, ATP13A5, ARVCF, VCL, SNRPB, SCN4B, CNKSR1, PLPP7, APH1A, GALNT4, DBP, BCL6, NFIL3, FGD4, RAB10, EXOSC5, POLK, UBE2J2, SOD3, TBC1D10B, CAB39L,
LYNX1, UBE2V2, RREB1, HNRNPUL1, CRIM1, KLHL23, ME3, SAA2, RNF115, CMTM8, PLCG1, RNPC3, CLPTM1, TMEM184B, SFN, MUSK, ELOVL6, PLA2G6, RPS6KA3, AFF1, IL6R, OCIAD2, SLAIN2, CEP41, UGP2,
ASPA, RPN1, CCNI, CRTC1, THBD, ERCC4, LYNX1-SLURP2, AIFM3, UPF1, SGCB, EMC10
